Relations of Homo sapiens GATB in curated interaction databases, through Pathway Commons

GATB interacts with AARS2 (BioGRID) [PMID 34079125]; ACAD9 (BioGRID) [PMID 32877691]; AK4 (BioGRID) [PMID 33961781]; AMACR (BioGRID) [PMID 33961781]; ATP5MGL (BioGRID) [PMID 33961781]; AUH (BioGRID) [PMID 32877691]; AURKAIP1 (IntAct/BioGRID) [PMID 29568061]; BCL2L12 (BioGRID) [PMID 33961781]; C1QBP (BioGRID) [PMID 32877691]; C20orf96 (BioGRID) [PMID 33961781]; C22orf15 (BioGRID) [PMID 33961781]; CBR4 (BioGRID) [PMID 33961781]; CCDC90B (BioGRID) [PMID 32877691]; CD1A (BioGRID) [PMID 33961781]; CFTR (IntAct) [PMID 36012204]; CLPP (BioGRID) [PMID 26058080, 31056398, 32628020]; COX8A (BioGRID) [PMID 34079125]; CS (BioGRID) [PMID 32877691, 34079125]; EXD2 (BioGRID) [PMID 32877691]; FAHD1 (BioGRID) [PMID 33961781]; FAM174A (BioGRID) [PMID 33961781]; FASTKD5 (BioGRID) [PMID 32877691]; FCGR3B (BioGRID) [PMID 33961781]; GATC (IntAct/DIP/BioGRID) [PMID 19805282, 28514442, 33961781]; GATD3 (BioGRID) [PMID 32877691].
GATB interacts with GFM1 (BioGRID) [PMID 32877691]; GRSF1 (BioGRID) [PMID 32877691]; HINT2 (BioGRID) [PMID 32877691]; HNF4A (BIND) [PMID 14988562]; HSCB (BioGRID) [PMID 33957083]; HSPD1 (IntAct/BioGRID) [PMID 29568061]; IL12RB1 (BioGRID) [PMID 33961781]; IL13RA2 (IntAct/BioGRID) [PMID 28514442, 33961781]; IMMP2L (IntAct/BioGRID) [PMID 31617661]; INS (BioGRID) [PMID 32457219]; LINC01561 (IntAct/BioGRID) [PMID 26186194, 28514442, 33961781]; LONP1 (BioGRID) [PMID 32877691]; LRP1 (IntAct/BioGRID) [PMID 28514442, 33961781]; LRPPRC (BioGRID) [PMID 32877691]; LRRC23 (BioGRID) [PMID 33961781]; LRRC25 (BioGRID) [PMID 33961781]; MAGEA8 (BioGRID) [PMID 33961781]; MAGEA9 (BioGRID) [PMID 33961781]; MAGEA9B (BioGRID) [PMID 33961781]; MALSU1 (BioGRID) [PMID 33961781]; MAX (BIND) [PMID 12808131]; MCUB (BioGRID) [PMID 32877691]; MCUR1 (BioGRID) [PMID 32877691]; MDH2 (BioGRID) [PMID 32877691]; METTL17 (BioGRID) [PMID 32877691].
GATB interacts with MGARP (BioGRID) [PMID 33961781]; MGST3 (IntAct) [PMID 29568061]; MRM1 (BioGRID) [PMID 29568061]; MRM2 (BioGRID) [PMID 33961781]; MRPL11 (BioGRID) [PMID 32877691]; MRPL12 (IntAct/BioGRID) [PMID 28514442, 33961781]; MRPL58 (BioGRID) [PMID 32877691]; MRPS26 (BioGRID) [PMID 32877691]; MRPS30 (BioGRID) [PMID 33961781]; MRRF (BioGRID) [PMID 32877691]; MTERF3 (BioGRID) [PMID 32877691]; MTIF2 (BioGRID) [PMID 32877691]; MTIF3 (BioGRID) [PMID 32877691]; MTRES1 (BioGRID) [PMID 32877691]; MTRF1 (BioGRID) [PMID 32877691]; MTRF1L (BioGRID) [PMID 32877691]; MTRFR (BioGRID) [PMID 32877691]; MUC20 (IntAct/BioGRID) [PMID 28514442, 33961781]; MYC (BIND) [PMID 12808131]; OGT (BioGRID) [PMID 32994395]; PARP1 (BioGRID) [PMID 35013556]; PCNA (IntAct) [PMID 26030842]; PDK1 (IntAct/BioGRID) [PMID 29568061]; PMPCA (BioGRID) [PMID 32877691]; PMPCB (BioGRID) [PMID 32877691].
GATB interacts with PRKAR1B (BioGRID) [PMID 33961781]; PTCD1 (BioGRID) [PMID 33961781]; QRSL1 (IntAct/DIP/BioGRID) [PMID 19805282, 28514442, 33961781]; RASL10B (BioGRID) [PMID 33961781]; RHOG (BioGRID) [PMID 31871319]; SCGB2A2 (BioGRID) [PMID 33961781]; SHC2 (BioGRID) [PMID 33961781]; SLAMF1 (BioGRID) [PMID 26186194, 33961781]; SSBP1 (BioGRID) [PMID 32877691]; TACO1 (BioGRID) [PMID 32877691]; TAF1 (BIND) [PMID 12808131]; TBRG4 (BioGRID) [PMID 32877691]; TFAM (BioGRID) [PMID 32877691]; TMEM70 (BioGRID) [PMID 32877691]; TMEM9 (BioGRID) [PMID 33961781]; TNFSF8 (IntAct/BioGRID) [PMID 28514442, 33961781]; TRAV20 (BioGRID) [PMID 33961781]; TRIM67 (BioGRID) [PMID 36215168]; TRMT61B (IntAct/BioGRID) [PMID 29568061]; TRUB2 (BioGRID) [PMID 32877691]; TSFM (BioGRID) [PMID 32877691]; TUFM (BioGRID) [PMID 32877691]; UQCRFS1 (BioGRID) [PMID 33961781]; VWA8 (BioGRID) [PMID 32877691]; YARS2 (BioGRID) [PMID 33961781].
GATB is in a complex with GATC (IntAct/CORUM) [PMID 14681455, 19805282]; QRSL1 (IntAct/CORUM) [PMID 14681455, 19805282].